Organism: Gallus gallus
Source: miRDB v6.0
Method: targets predicted by MirTarget, scored from 50 to 100; a score above 80 is most likely real

Predicted targets, score 80 to 90 (6):
- C3orf18 (C3orf18 homolog)
- GFOD1 (glucose-fructose oxidoreductase domain containing 1)
- GON4L (gon-4 like)
- KDSR (3-ketodihydrosphingosine reductase)
- MKLN1 (muskelin 1)
- NAMPTP1 (nicotinamide phosphoribosyltransferase pseudogene 1)

Predicted targets, score 90 to 100 (1):
ADCY7

Transcript models since retired from RefSeq, score 80 or more (4):
XM_015275975 XM_015282176 XM_015292406 XM_015292778

microRNA: gga-miR-1559-5p
